RXRA (retinoid X receptor alpha) (part 3 of 8)
Homo sapiens, UniBind robust binding sites

Method: ChIP-seq peaks with a well-placed motif match, within 1000 bases of a transcription start site; from most of the collection's experiments

Genes with a site, most supported first, continued:
CATIP-AS1, ENSG00000288819, BCS1L, ZNF142, TUBA4A, DNAJB2, DNPEP-AS1, WDFY1, ENSG00000286239, IRS1, AC010735.2, RHBDD1, ENSG00000290086, MFF, MFF-DT, SP140L, SP100, DIS3L2, NGEF, LOC101928881, ATG16L1, COPS8, COPS8-DT, ASB1, AC016999.1,
HDAC4, HDAC4-AS1, NDUFA10, ANKMY1, DUSP28, BOK, LOC105373974, THAP4, DTYMK, C20orf96, SOX12, NRSN2, TRIB3, CSNK2A1, STK35, ZNF343, ENSG00000256566, IDH3B, ENSG00000228293, PCED1A, VPS16, LZTS3, ENSG00000289183, SNAP25-AS1, AL050403.2,
KIF16B, KAT14, ZNF133, RBBP9, ENSG00000279164, GZF1, APMAP, AL035661.2, ENTPD6, FRG1CP, ENSG00000291100, HM13-IT1, ENSG00000289875, TTLL9, PDRG1, ACTL10, CHMP4B, ZNF341-AS1, DYNLRB1, SPAG4, ENSG00000289872, DLGAP4, TGIF2, RPN2, BLCAP,
SNHG11, SACK1D, MAFB, ZHX3, LPIN3, OSER1, OSER1-DT, CCN5, WFDC3, AL162458.1, SLC35H1, LOC124904917, ELMO2, RNU6-563P, NCOA3, ZNFX1, ZFAS1, SNORD12C, ENSG00000274760, DPM1, STX16, STX16-NPEPL1, MIR3195, LSM14B, ENSG00000130703,
AL357033.3, PTK6, ENSG00000290226, USP25, CXADR, C21orf91, MRPL39, AP001442.1, ADAMTS1, LTN1, SCAF4, CFAP298, CFAP298-TCP10L, SYNJ1, PAXBP1-AS1, ENSG00000223799, IL10RB, IFNAR1, ENSG00000289238, ENSG00000249209, KCNE1, CBR3, ENSG00000289445, BRWD1, ENSG00000255568,
GET1, LCA5L, SH3BGR, ZBTB21, PKNOX1, MIR6070, HSF2BP, RRP1B, RRP1, AGPAT3, ENSG00000288593, SLX9, LINC01547, SLC19A1, LOC101928796, ATP6V1E1, HIRA, UFD1, CDC45, GNB1L, RTL10, ENSG00000289960, CRKL, LINC01637, THAP7,
THAP7-AS1, YDJC, SDF2L1, MIF, SNRPD3, GGT1, LRRC75B, CRYBB2P1, HPS4, Z99774.1, MIATNB, ENSG00000275942, ENSG00000276991, HSCB, Z93930.3, ZNRF3, KREMEN1, MTFP1, MB, Z95114.4, APOL2, TST, LGALS1, ENSG00000100101, NOL12,
TRIOBP, EIF3L, TNRC6B, RANGAP1, PHF5A, POLR3H, SNU13, C22orf46P, NAGA, Z99716.2, AL021878.2, MCAT, TTLL12, SAMM50, PRR5, ENSG00000182257, ENSG00000241990, AL121672.3, GTSE1, GTSE1-DT, PIM3, MOV10L1, PPP6R2, CPT1B, ITPR1,
ITPR1-DT, EGOT, LMCD1, MTMR14, BRPF1, JAGN1, EMC3, ENSG00000291224, FANCD2, ENSG00000291078, BRK1, ENSG00000272410, LOC102723663, CHCHD4, TMEM43, MRPS25, RBSN, ENSG00000289750, HACL1, DPH3, OXNAD1, AC091493.1, SGO1, ENSG00000231304, NR1D2,
CMTM8, AC097639.1, CMTM6, UBP1, PDCD6IP, PDCD6IP-DT, MLH1, EPM2AIP1, GOLGA4-AS1, ENSG00000223797, ULK4, SS18L2, SEC22C, ENSG00000289558, ENSG00000230084, SNRK, ENSG00000186448, ENSG00000233509, ZDHHC3, SACM1L, ENSG00000230530, FYCO1, NBEAL2, KIF9, KLHL18,
RPS27P30, PLXNB1, UCN2, SLC26A6, MIR191, QRICH1, ENSG00000290315, QARS1, C3orf62, GPX1, APEH, AMIGO3, GMPPB, MIR5787, HYAL2, RASSF1, RASSF1-AS1, AC096920.1, ALAS1, TWF2-DT, TWF2, UQCC5, GNL3, PBRM1, ITIH1,
DCP1A, SELENOK, ENSG00000289063, CCDC66, FLNB, RPP14, HTD2, ACOX2, FAM3D-AS1, CFAP20DC, ENSG00000243295, ARL6IP5, MITF, LINC00877, PROS1, RIOX2, CLDND1, CLDND1-AS1, ST3GAL6, DCBLD2, AC091212.1, TFG, ZBTB11, ZBTB11-AS1, RPL24,
ENSG00000244119, CEP97, ALCAM, LINC01990, ENSG00000240766, AC117509.1, RMP64, NEPRO-AS1, GRAMD1C, QTRT2, CCDC191, POGLUT1, GSK3B-DT, NDUFB4, PARP14, HACD2, ENSG00000239523, MYLK, OSBPL11, TMCC1, NUDT16-DT, RYK, PXYLP1, ATP1B3, GK5,
ATR, PCOLCE2, ENSG00000279320, SIAH2, AADACP1, ENSG00000289885, SSR3, LINC00886, PTX3, RSRC1, TERC, Telomerase-vert, SEC62, FHL1P1, PHC3, PRKCI, TNIK, ENSG00000279673, PLD1, TNFSF10, LINC02068, NDUFB5, MRPL47, ENSG00000288698, ABCC5,
ABCF3, ALG3, EEF1AKMT4, EEF1AKMT4-ECE2, THPO, IGF2BP2, ENSG00000197099, RNU6-1105P, GPS2P2, RFC4, CLDN1, IL1RAP, ENSG00000289385, ENSG00000231770, PPP1R2, AC069213.1, ENSG00000224614, FBXO45, WDR53, NCBP2, NCBP2AS2, LRCH3, ENSG00000226435, ENSG00000291192, ZNF141,
ENSG00000251535, AC079140.6, SLC49A3, PCGF3, PCGF3-AS1, CTBP1-DT, UVSSA, TACC3, TMEM129, POLN, HAUS3, ENSG00000290263, SH3BP2, HTT, FAM86EP, ENSG00000253917, WFS1, MRFAP1, MRFAP1L2, LINC02482, KIAA0232, AC097382.3, RNA5SP152, CPEB2, CPEB2-DT,
CD38, LAP3, LCORL, ADGRA3, PPARGC1A, DHX15, CCDC149, STIM2, PGCKA1, KLHL5, RHOH, APBB2, TMEM33, ENSG00000249771, SLC30A9, TEC, SNORA26, CEP135, REST, POLR2B, YTHDC1, AC009570.1, MOB1B, MOB1B-AS1, ANKRD17-DT,
CXCL2, ENSG00000289241, FAM47E, ENSG00000289379, MRPL1, COQ2, HELQ, MRPS18C, C4orf36, KLHL8, SMARCAD1, SMARCAD1-DT, MTTP, NFKB1, MANBA, ENSG00000246560, CISD2, SLC9B1, AC004069.1, GSTCD, INTS12, CYP2U1, HADH, PLA2G12A, ELOVL6,
ALPK1, ENSG00000291201, METTL14, METTL14-DT, USP53, ENSG00000178636, ARLN, GTF2IP12, ENSG00000291203, MAD2L1, ENSG00000250938, CCNA2, BLTP1, FAT4, LARP1B, AC078850.2, JADE1, SLC7A11, ENSG00000196951, NOAZFP, SMARCA5, ENSG00000151611, LRBA, TRIM2, TMEM131L,
PDGFC, ENSG00000250622, TMEM144, PSME2P3, PALLD, AC080188.1, NEK1, ENSG00000198948, GALNT7-DT, FBXO8, CEP44, DCTD, ING2, ING2-DT, IRF2-DT, AC099343.4, ENSG00000286256, SNX25, SORBS2, SLC9A3-OT1, ENSG00000225138, BRD9, TRIP13, MRPL36, ICE1,
ICE1-DT, MTRR, FASTKD3, MARCHF6, MARCHF6-DT, DNAH5, LINC02217, C5orf22, DROSHA, RNU6-1079P, NPR3, ADAMTS12, RAI14, CPLANE1, CPLANE1-AS1, NUP155, PTGER4, ENSG00000289540, TTC33, ENSG00000177738, MRPS30, MRPS30-DT, NDUFS4, MTREX, DHX29,
ANKRD55-AS1, ANKRD55, ERCC8, NDUFAF2, SMIM15, ENSG00000251279, ENSG00000251682, KIF2A, ENSG00000288643, SREK1, AC025442.1, PIK3R1, CCNB1, AC010273.2, KGD4, BDP1, CERT1, POLK, TBCA, JMY, SERINC5, ENSG00000288741, MSH3, DHFR, COX7C,
TMEM161B, TMEM161B-DT, ENSG00000250156, MEF2C, ADGRV1, ARRDC3-AS1, MCTP1, RFESD, ENSG00000250362, ELL2, AC104123.1, LNPEP, MACIR, FBXL17, ENSG00000286503, ENSG00000272523, ENSG00000289260, MAN2A1, YTHDC2, TMED7, TMED7-TICAM2, SEMA6A, SEMA6A-AS2, DTWD2, DMXL1,
ENSG00000249494, HSD17B4, SNX24, CSNK1G3, ENSG00000288766, ENSG00000248752, AC011416.3, ISOC1, CHSY3, IRF1, SHROOM1, ZCCHC10, ENSG00000287054, ENSG00000270177, LINC01843, SEC24A, DDX46, PCBD2, ENSG00000279799, FAM13B, ENSG00000246323, CDC25C, ENSG00000120709, EGR1, ETF1,
MATR3, HBEGF, EIF4EBP3, CD14, RNF14, ENSG00000247199, ADRB2, SH3TC2, MIR584, SH3TC2-DT, HMGXB3, TIGD6, TCOF1, NDST1, RBM22, DCTN4, TNIP1, ENSG00000289970, CCDC69, ATOX1, MFAP3, FAM114A2, GALNT10, CNOT8, GEMIN5,
THG1L, CLINT1, ADRA1B, TTC1, PWWP2A, MIR3142HG, HMMR, NUDCD2, MAT2B, WWC1, RANBP17, UBTD2, BNIP1, ENSG00000253172, CPEB4, SFXN1, RNF44, TSPAN17, UIMC1, ZNF346, RAB24, PRELID1, LMAN2, DDX41, FAM193B,
ENSG00000272459, ZNF354A, ZNF354B, MAML1, LINC00847, HEIH, DUSP22, ENSG00000287265, GMDS, GMDS-DT, ENSG00000230438, SERPINB9, ENSG00000271361, ENSG00000288612, PRP4K, AL138831.1, FARS2, LYRM4, AL031123.5, ENSG00000288860, RREB1, PAK1IP1, C6orf52, TMEM14B, TMEM14B-DT,
ENSG00000272162, SMIM13, NEDD9, MCUR1, ENSG00000285639, ENSG00000271888, NHLRC1, RNF144B, ALDH5A1, TDP2, ACOT13, C6orf62, LINC02828, CARMIL1, TRIM38, H2BC4, ENSG00000291336, H2BC6, H2BC8, H2AC8, H3C9P, LOC105374988, LINC00240, MIR3143, H2AC12,
AL121944.1, ZKSCAN4, ZKSCAN3, ENSG00000224157, AL645939.5, TRIM39, HCG18, ENSG00000270604, ABCF1, ENSG00000290047, PPP1R18, GTF2H4, ENSG00000288473, VARS2, TCF19, HSPA1B, ENSG00000289829, ZBTB12, PSMB8, LINC03219, ENSG00000289559, HLA-DMA, ENSG00000248993, AL645941.1, RGL2,
PHF1, RPS10, RPS10-NUDT3, ILRUN, ILRUN-AS1, TAF11, SRPK1, MAPK14, KCTD20, PXT1, SRSF3, CDKN1A, DINOL, PPIL1, PIM1, CMTR1, ZFAND3, GLO1, MOCS1, TUBBP9, TFEB, TBCC, BICRAL, PEX6, CUL7,
MRPL2, SRF, YIPF3, MRPS18A, SLC35B2, CENPQ, MMUT, EFHC1, FBXO9, LOC128031835, ELOVL5, PTP4A1, LOC128125822, SCAT8, FAM135A-AS1, SMAP1, MTO1, ENSG00000229862, CDC50A, TMEM30A-DT, PHIP, AL356776.2, HMGN3, SH3BGRL2, LINC01526,
UBE3D, NT5E, SLC35A1, RNGTT, ENSG00000280277, ENSG00000289931, PNRC1, PNRC1-DT, UBE2J1, MDN1, MAP3K7, MIR2113HG, USP45, ASCC3, ENSG00000260000, HACE1, ENSG00000271099, MTRES1, SNX3, ENSG00000286562, ENSG00000287044, CEP57L1, FIG4, AK9, DDO,
REV3L, TRAF3IP2-AS1, MROCKI, GOPC, NUS1, ENSG00000289372, CEP85L, PKIB, LAMA2, L3MBTL3, VNN2, SLC18B1, RPS12, SNORD101, SGK1, AL355881.1, BCLAF1, LOC124901408, REPS1, ENSG00000229017, PLAGL1, STX11, RAB32, SASH1, RAET1K,
DCPH1, RMND1, ENSG00000288520, TFB1M, EZR-AS1, SOD2, ACAT2, SOD2-OT1, MRPL18, LPAL2, QKI, Z97205.1, WDR27, C6orf120, ENSG00000285733, LINC00574, PDCD2, COX19, ENSG00000225981, INTS1, TMEM184A, EIF3B, LFNG, RNF216, EIF2AK1,
FAM220A, SMIM10L3, DAGLB, RPA3, UMAD1, ENSG00000283549, PHF14, AHR, LOC101927609, ENSG00000283321, SP4, ENSG00000290069, CDCA7L, IGF2BP3, RPS2P32, GSDME, ENSG00000253552, HIBADH, TAX1BP1, TAX1BP1-AS1, CREB5, FKBP14, AVL9, RP9P, SEPTIN7,
SEPTIN7-DT, ELMO1, SFRP4, STARD3NL, MPLKIP, SUGCT, ENSG00000290065, MRPL32, POLD2, OGDH, PPIA, H2AZ2, PURB, AC004854.2, CCM2, FASTKD4, ENSG00000224547, TNS3, AC099681.2, MRPS17, SUMF2, GUSB, PMS2P7, STAG3L3, NSUN5,
TBL2, RFC2, RCC1L, ENSG00000242073, POM121C, PMS2P3, HIP1, POR, MIR4651, HSPB1, YWHAG, LINC03009, ABCB4, STEAP4, CYP51A1, CYP51A1-AS1, TMBIM7P, CDK6-AS1, SDHAF3, SMURF1, KPNA7, PDAP1, BUD31, ZKSCAN5, TRIM4,
ZKSCAN1, TRAPPC14, AGFG2, POP7, ENSG00000290830, AC005050.3, MET, ENSG00000004866, CPED1, AASS, ENSG00000234418, NDUFA5, SND1, ENSG00000240790, RBM28, RNU7-27P, IMPDH1, UBE2H, ENSG00000244036, ZC3HC1, SSMEM1, MKLN1-AS, CHCHD3, RNU6-92P, ENSG00000273297,
BPGM, STMP1, MTPN, CREB3L2, FMC1, FMC1-LUC7L2, CASP2, ENSG00000231840, EPHA1-AS1, EZH2, PDIA4, ZNF786, ZNF425, RN7SL521P, ATP6V0E2, REPIN1, GIMAP8, CDK5, ENSG00000214106, INSIG1-DT, DNAJB6, NCAPG2, PRAG1, CLDN23, TNKS,
ENSG00000255144, PCM1, PIWIL2, TNFRSF10D, SLC25A37, EXTL3, KIF13B, DUSP4, MIR3148, PPP2CB, EIF4EBP1, DDHD2, AC084024.4, GPAT4, ENSG00000253133, KAT6A, SPIDR, MCM4, PRKDC, ENSG00000289275, MRPL15, RNU6ATAC32P, TGS1, TMEM68, AC084082.1,
RRS1, RRS1-DT, VCPIP1, C8orf44-SGK3, NCOA2, LOC105375924, RBIS, CA13, ENSG00000258256, CA2, ENSG00000253549, PARAIL, OSGIN2, NBN, DPY19L4, PLEKHF2, CFAP418, CPQ, TSPYL5, MTDH, AP002982.2, OSR2, ANKRD46, AP001208.1, ENSG00000253669,
ENSG00000253320, NUDCD1, ENY2, SYBU, ENSG00000248050, MED30, SNTB1, AC016405.2, TBC1D31, ZHX1, ATAD2, SQLE, SQLE-DT, NSMCE2, WASHC5, TRIB1, PHF20L1, NDRG1, ENSG00000289050, ZFAT, CHRAC1, PTK2, LY6K, THEM6, LNCOC1,
ZFP41, ENSG00000264668, TOP1MT, NAPRT, ENSG00000279605, TIGD5, ZNF623, PUF60, ENSG00000287222, CYC1, SHARPIN, MAF1, DGAT1, VPS28, ZNF34, ZNF7, COMMD5, ZNF250, SMARCA2, AL137071.1, JAK2, INCR1, LINC02851, LURAP1L-AS1, SNAPC3,
BNC2, CNTLN, MTAP, ENSG00000264545, TUSC1, CAAP1, IFT74, RIGI, TOPORS, ENSG00000288684, DNAJA1, SMU1, AQP3, NOL6, MYORG, LOC730098, AL162231.2, ENSG00000261215, DNAJB5, DNAJB5-DT, SPATA31G1, FANCG, PIGO, PIGO-AS1, HRCT1,
CLTA, GRHPR, ZBTB5, SHB, TJP2, CARNMT1, VPS13A-AS1, CEP78, ENSG00000289440, TLE4, QNG1, NAA35, ENSG00000289123, BICD2, ZNF484, NINJ1, FBP1, TMOD1, TSTD2, NCBP1, TRMO, AL499604.1, AL359710.1, ERP44, INVS,
MSANTD3, SUSD1, ENSG00000225513, FKBP15, SLC31A1, CDC26, AL138895.1, ATP6V1G1, TLR4, ENSG00000285082, CDK5RAP2, FBXW2, B3GALT9, TRAF1, RAB14, ENSG00000236643, ARPC5L, RABEPK, TOR2A, PTGES2, PTGES2-DT, SLC27A4, DYNC2I2, ZDHHC12, ENSG00000223478,
ZER1, DOLPP1, AL592211.2, LINC01503, NTMT1, ENSG00000288956, LOC128092248, PRRC2B, TSC1, RALGDS, SARDH, VAV2, BRD3OS, WDR5, ENSG00000273249, RNU6ATAC, CARD9, ENSG00000289701, PMPCA, ENTR1, INPP5E, SNHG7, ENSG00000288873, EDF1, SSNA1,
ANAPC2, TPRN, MRPL41, DPH7, CD99, SYAP1, AL807740.1, SAT1, SAT1-DT, LOC127933115, CXorf58, APOO, AL592164.2, KDM6A, CDK16, WAS, CCDC120, IGBP1, RPS4X, ABCB7, PGK1, ZMAT1, SLC25A53, FAM199X, NXT2,
DANT2, LONRF3, SLC25A5, SLC25A5-AS1, UPF3B, ENSG00000282933, ENSG00000101883, NKAPP1, AIFM1, AL139234.1, MBNL3, RTL8A, ZNF449, ZNF75D, MAMLD1, MTM1, ZNF185, HCFC1, MIR3202-1, MIR3202-2, EMD, DNASE1L1, TAFAZZIN, MPP1, VAMP7,
LINC01409, ENSG00000291215, PLEKHN1, SCNN1D, AURKAIP1, MRPL20-AS1, ATAD3B, SSU72, SSU72-AS1, MIB2, GNB1, GNB1-DT, PRKCZ, PRKCZ-DT, FAAP20, MORN1, GFOD3P, AL365330.1, NPHP4, GPR153, PLEKHG5, PHF13, CAMTA1, ENSG00000237436, PER3,
ERRFI1, ENSG00000227634, GPR157, SPSB1, LINC02606, TMEM201, UBE4B, AL354956.1, TARDBP, MASP2, AGTRAP, KIAA2013, TNFRSF1B, MIR7846, LINC02766, KAZN, AGMAT, DDI2, TMEM82, EPHA2, NECAP2, CROCCP3, NBPF1, LOC107985101, LOC105376805,
BX284668.6, ENSG00000290122, PLA2G2C, UBXN10, LOC124903871, AL139254.3, SH2D5, AL663074.1, RAP1GAP, ENSG00000283234, ENSG00000289014, LUZP1, RPL11, ENSG00000284657, RSRP1, AL031432.3, LDLRAP1, AUNIP, AL033528.2, HMGN2, RPS6KA1, AL512408.1, NUDC, TRNP1, WASF2,
IFI6, EYA3, PTAFR, SESN2, GMEB1, TMEM200B, SDC3, SNRNP40, ZCCHC17, TMEM39B, AL445248.1, EIF3I, TMEM234, ENSG00000290045, BSDC1, SYNC, RNF19B, AC099565.1, PSMB2, ADPRS, GNL2, AL513220.1, MTF1, ENSG00000230955, INPP5B,
MYCBP, SNORA55, LINC02811, CITED4, LOC100128362, AL391730.2, CLDN19, P3H1, C1orf50, ENSG00000283580, ZNF691, ZNF691-DT, CDC20, CDC20-DT, ELOVL1, ENSG00000288772, SZT2-AS1, MIR6735, HYI, HYI-AS1, B4GALT2, MMACHC, CCDC163, TMEM69, KLHL27,
NSUN4, MOB3C, ATPAF1, SPATA6, EPS15-AS1, KTI12, AL445685.1, ENSG00000285839, ZFYVE9, ORC1, PRPF38A, ENSG00000230953, LOC100652967, CDCP2, LINC01767, FYB2, C8A, LINC02777, AC093424.1, HOOK1, ENSG00000271200, ATG4C, LINC01359, LEPROT, PDE4B,
GNG12-AS1, NEXN-AS1, ADGRL2, PRKACB, CTBS, AC092807.3, LOC105378831, GBP2, GBP4, AC099063.4, RN7SKP272, ZNF644, GFI1, DIPK1A, DR1, ENSG00000223745, ENSG00000224093, CNN3, ENSG00000235501, LINC02607, LINC01776, AL589990.1, EXTL2, ENSG00000225938, RNPC3,
RNPC3-DT, NTNG1, HENMT1, AL160171.1, PRPF38B, ENSG00000290126, ATXN7L2, CYB561D1, GSTM4, CSF1, WDR77, ATP5PB, RAP1A, LOC101928718, DDX20, ST7L, RHOC, ENSG00000261595, LINC01356, ENSG00000224167, MAB21L3, AL390066.1, CD58, PTGFRN, TTF2,
CD101-AS1, TRIM45, MAN1A2, PHGDH, SRGAP2C, RUMY2, AL592494.1, EMBP1, AL592494.2, RNVU1-15, RNVU1-14, AC245014.3, HJV, ACP6, RNVU1-21, MIR5087, RNVU1-3, VPS45, ENSG00000285184, TARS2, ENSG00000253047, ANXA9, C1orf56, MLLT11, LYSMD1,
ENSG00000163156, VPS72, AL391069.1, POGZ, SNX27, TDRKH, TDRKH-AS1, RORC, FLG-AS1, ENSG00000238279, S100A3, S100A14, CHTOP, ENSG00000271853, AL162258.2, RAB13, ENSG00000285641, SHC1, CKS1B, FLAD1, THBS3, MTX1, PKLR, ENSG00000203761, ARHGEF2-AS2,
ARHGEF2-AS1, SSR2, MEX3A, AL590666.1, METTL25B, ISG20L2, ARHGEF11, AIM2, DCAF8-DT, ENSG00000228917, PFDN2, NIT1, APOA2, NR1I3, ENSG00000289141, AL831711.1, FCGR3A, NOS1AP, UHMK1, PBX1, ADCY10, LOC101928565, SELL, SRP14P4, VAMP4,
TNFSF4, SERPINC1, RABGAP1L-DT, COP1, ENSG00000236021, CRYZL2P-SEC16B, ENSG00000273062, ANGPTL1, ENSG00000289432, ABL2, AXDND1, AL353708.1, ENSG00000230124, ENSG00000289589, ENSG00000228918, NPL, SMG7, SMG7-AS1, RGL1, ARPC5, TSEN15, RNF2, ENSG00000227240, F13B, ZBTB41,
ENSG00000290127, DENND1B, LOC124900414, INAVA, KIF21B, AL358473.1, LAD1, AC119427.1, PHLDA3, NAV1, ELF3, ENSG00000234678, ACTG1P25, ENSG00000291234, ADIPOR1, ENSG00000288925, SOX13, GOLT1A, MDM4, RBBP5, RUMY1, SRGAP2, FCMR, FCAMR, SLC30A1,
AL356310.1, AC096637.1, AL606468.1, AC092803.1, FLVCR1, FLVCR1-DT, SMYD2, SLC30A10, RAB3GAP2, MTARC1, ENSG00000227925, LOC124904522, DEGS1, ENSG00000289962, LOC102723834, SDE2, ENSG00000289341, LOC124904530, CDC42BPA, ARF1, MRPL55, IBA57-DT, ENSG00000271399, RAB4A, RAB4A-AS1,
URB2, TAF5L, AGT, AL161640.2, AL161640.1, ENSG00000228044, AL160408.5, LINC01132, TOMM20, SNORA14B, TBCE, NID1, ERO1B, AL359921.2, ENSG00000238085, KMO, EXO1, ENSG00000288723, SDCCAG8, ENSG00000224727, AKT3, ENSG00000289055, AL590483.1, CHCHD4P5, TFB2M,
CNST, SCCPDH, ZNF496, ENSG00000289728, ZNF496-DT, PGBD2, AKR1C4, LOC105376380, ASB13, FBH1, ANKRD16, ENSG00000232807, IL15RA, LINC02649, TAF3, AL390294.1, USP6NL-AS1, ECHDC3, DHTKD1, CAMK1D, OPTN, CCDC3, ENSG00000289266, PRPF18, ENSG00000235410,
FAM107B, CDNF, HSPA14, MSANTD7, MINDY3, RSU1, LOC105376435, HACD1, ENSG00000235020, ARL5B, MIR1915HG, THNSL1, LINC01516, PDSS1, SELENOOLP, ENSG00000279212, RAB18, MPP7, ENSG00000282996, ENSG00000290014, SVIL-AS1, LOC105376473, LOC105376479, ZEB1, ZEB1-AS1,
ENSG00000289412, KIF5B, EPC1-AS1, ENSG00000226386, CCNY, ZNF33B, LOC105378268, BMS1P1, ARHGAP22, AC069547.2, A1CF, MBL2, ENSG00000270541, UBE2D1, SLC16A9, RHOBTB1, ENSG00000289834, ARID5B, DNAJC12, AL133551.1, HERC4, KIFBP, SLC29A3, PLA2G12B, P4HA1,
NUDT13, ECD, FAM149B1, ENSG00000288559, SEC24C, LOC124902453, ENSG00000272916, AP3M1, COMTD1, ENSG00000225652, ANXA11, AL157893.2, PTEN, ACTA2, FAS, IFIT5, KIF20B, AL157400.3, ANKRD1, PCGF5, TNKS2, TNKS2-DT, AL358613.2, ENSG00000232805, ZNF518A,
AC021037.1, BLNK, PIK3AP1, MMS19, PYROXD2, GOT1, GOT1-DT, ENTPD7, AL133353.1, DNMBP-AS1, SCD, ENSG00000231188, SEC31B, KAZALD1, KAZALD1-DT, FBXW4, AC010789.2, KCNIP2, LDB1, GBF1, ACTR1A, SUFU, ENSG00000213061, PTGES3P4, AS3MT,
PDCD11, ATP5MK, SH3PXD2A, ITPRIP, PDCD4, ENSG00000203497, ENSG00000288938, TCF7L2, NHLRC2, DCLRE1A, TRUB1, RAB11FIP2, CASC2, RGS10, AL391425.1, FGFR2, PLEKHA1, FAM24B-CUZD1, ENSG00000288757, AL731577.2, ENSG00000289280, CTBP2, AL157888.1, FANK1-AS1, AL589787.2,
MGMT, AL162274.1, STK32C, TUBGCP2, PRAP1, FUOM, CYP2E1, RIC8A, IFITM1, LMNTD2-AS1, IRF7, CDHR5, SLC25A22, PANO1, AC068580.1, ENSG00000250644, KCNQ1OT1, KCNQ1-AS1, PHLDA2, AC090587.2, RRM1, TRIM5, APBB1, HPX, SYT9-AS1,
CYB5R2, NRIP3, NRIP3-DT, ZNF143, ZNF143-AS1, RNF141, IRAG1-AS1, EIF4G2, LOC101928053, USP47, MIR6124, PARVA, BTBD10, AC021269.3, FAR1, COPB1, CALCB, KCNJ11, SAAL1, ENSG00000255254, SAA4, SPTY2D1, ENSG00000270607, GAS2, BBOX1,
BDNF, LINC02742, ARL14EP, ARL14EP-DT, DNAJC24, PAX6, RCN1, PRRG4, QSER1, TCP11L1, ABTB2, PDHX, APIP, ENSG00000255443, SLC1A2-AS1, SLC1A2, LDLRAD3, TTC17, AC087276.2, ACCS, CRY2, PSMC3, PTPRJ, AP000781.1, UBE2L6,
CTNND1, AP001652.1, GLYATL1-AS1, AP002358.1, LOC102723575, RN7SKP192, AP000640.1, MS4A7, MS4A14, PRPF19, ENSG00000257052, SLC15A3, VPS37C, VWCE, TMEM138, DAGLA, TUT1, ENSG00000255508, LBHD1, POLR2G, TEX54, SLC22A10, LGALS12, RTN3, SPINDOC,
COX8A, ENSG00000256100, MACROD1, DNAJC4, LINC02724, PYGM, POLA2, ENSG00000285816, AP000944.6, LOC105369344, DPF2, ENSG00000290057, ENSG00000278050, AP000769.6, AP000769.2, ZNRD2, ENSG00000260233, EHBP1L1, ENSG00000289339, MIR4690, RNASEH2C, AP5B1, MUS81, FOSL1, DRAP1,
C11orf68, SART1, KLC2, LOC124902694, SLC29A2, NPAS4, RBM14, RBM14-RBM4, RBM4B, TOP6BL, C11orf86, SYT12, AP001885.2, TMEM134, NDUFV1, NDUFV1-DT, KMT5B, TPCN2, LTO1, PPFIA1, ENSG00000289074, SHANK2-AS1, SHANK2, NADSYN1, KRTAP5-7,
IL18BP, PDE2A, PDE2A-AS1, ENSG00000285693, FCHSD2, UCP2, AP003717.4, SLCO2B1, SERPINH1, ENSG00000255326, MOGAT2, DGAT2, DGAT2-DT, LRRC32, PAK1, AP003680.1, AQP11, LOC124902723, NDUFC2, NDUFC2-KCTD14, GAB2, RAB30, PCF11, ANKRD42-DT, TMEM126B,
TMEM126A, CCDC83, ENSG00000279742, ME3, ENSG00000250519, ENSG00000288789, AMOTL1, CWC15, KDM4D, ENSG00000245552, MTMR2, YAP1-DT, ENSG00000281655, CASP1, ALKBH8, ACAT1, AP002433.1, NPAT, ATM, ENSG00000287245, DIXDC1, TEX12, LINC02762, NNMT, LINC02703,
LNC-RHL1, APOC3, SIDT2, PCSK7, RNF214, MPZL2, ENSG00000280032, KMT2A, AP004609.1, MIR4492, UPK2, DRC12, USP2, NECTIN1, ENSG00000254854, OAF, SORL1-AS1, AP001970.1, GRAMD1B, ZNF202, ENSG00000290080, SLC37A2, CDON, TIRAP, LOC105369558,
KCNJ5-AS1, APLP2, ZBTB44-DT, ZBTB44, ENSG00000254842, SNX19, LOC105369595, MIR3649, ADIPOR2, CACNA2D4, DCP1B, AC005342.1, ITFG2, ITFG2-AS1, ENSG00000258325, PARP11, ENSG00000272921, TNFRSF1A, TAPBPL, CD27-AS1, NCAPD2, MRPL51, IFFO1, PTPN6, RBP5,
SLC2A14, ENSG00000290484, PHC1, AC006581.2, A2M, LOC374443, LOC105369728, ENSG00000291107, OLR1, LRP6, DUSP16, CREBL2, GPR19, RPL37AP9, HTR7P1, AC023790.2, LINC01559, LOC105369668, AC007655.1, DERA, PIK3C2G, CMAS, SOX5, KRAS, SSPN,
AC022509.4, MED21, FAR2, FAR2-AS1, AC010198.1, FLJ13224, ENSG00000242314, ALG10, LINC02963, YAF2, PRICKLE1, PUS7L, IRAK4, TWF1, SLC38A1, LOC124900322, ENSG00000257906, RPAP3, ENSG00000257433, TMEM106C, ENSG00000279840, ASB8, PRKAG1, TUBA1B, TROAP,
SPATS2, PRPF40B, NCKAP5L, BCDIN3D, AQP5-AS1, AQP6, CERS5, LIMA1, LARP4, POU6F1, TMDD1, TAMALIN, ATG101, AC025259.1, ENSG00000257649, KRT18, EIF4B, AC068888.2, ENSG00000258074, PFDN5, ENSG00000288663, MYG1-AS1, PRR13, ENSG00000257379, PCBP2,
MIR148B, ENSG00000257477, TMT1B, MMP19, CDK2, PMEL, AC025162.1, ZC3H10, SMARCC2, AC073896.4, RNF41, NABP2, SLC39A5, SPRYD4, SNORD59A, ENSG00000278400, AC026120.3, NEMP1, INHBE, LOC124902947, OS9, AGAP2, TSPAN31, ENSG00000257921, LRIG3,
LRIG3-DT, SLC16A7, MIRLET7I, LINC01465, XPOT, GNS, ENSG00000288591, LEMD3, LOC124902953, LLPH, LLPH-DT, TMBIM4, ENSG00000228144, DYRK2, ENSG00000256678, ENSG00000289595, BEST3, TSPAN8, ATXN7L3B, AC025257.1, GLIPR1, NAP1L1, OSBPL8, ENSG00000257526, CSRP2,
AC124784.1, AC074031.1, MIR618, RLIG1, DUSP6, AC010201.1, POC1B-GALNT4, ATP2B1, LINC01619, ENSG00000257512, MRPL42, PGAM1P5, NTN4, LINC02410, HAL, ENSG00000257878, ENSG00000258251, CDK17, RN7SKP11, CHPT1, PAH, HSP90B1, MIR3652, NFYB, TXNRD1-AS1,
AC089985.1, APPL2, NUAK1, TCP11L2, PWP1, FICD, LINC01498, SART3, ALKBH2, AC084876.1, GIT2, ATP2A2, ANAPC7, ARPC3, VPS29, RAD9B, ENSG00000278993, TCTN1, LINC02356, ENSG00000257767, TRAFD1, OAS3, DDX54, RITA1, SDSL,
AC079384.2, AC125603.1, PRKAB1-AS1, RPLP0, PXN-AS1, PXN, RNU4-1, SIRT4, PLA2G1B, COX6A1, ENSG00000111780, ENSG00000241030, POP5, HNF1A, HNF1A-AS1, ANAPC5, RNF34, ORAI1, TMEM120B, RHOF, AC084018.1, HPD, VPS33A, ENSG00000256861, ENSG00000289831,
ZCCHC8, ENSG00000280138, ABCB9, OGFOD2, ENSG00000256028, MTRFR, CDK2AP1, RILPL1, DDX55, LOC105370047, ENSG00000279071, ADGRD1, ENSG00000279283, AC138466.1, LINC02361, PGAM5, LOC124903064, ZNF26, GJB2, EEF1AKMT1, XPO4, ENSG00000233780, SAP18, LOC124900339, TNFRSF19,
CPAP, MTMR6, AL160035.1, RASL11A, GTF3A, MTIF3, ENSG00000289827, SLC46A3, LINC00426, TEX26-AS2, B3GLCT, FRY, ENSG00000237637, N4BP2L1, ENSG00000234535, ENSG00000288767, PROSER1, NHLRC3, KBTBD7, CCDC122, LACC1, ENSG00000226519, SMIM2-AS1, AL138963.4, COG3,
ZC3H13, CPB2-AS1, SUCLA2-AS1, ITM2B, RB1, RB1-DT, ENSG00000276089, ENSG00000233672, RNASEH2B, INTS6, RPS4XP16, ATP7B, ALG11, UTP14C, VPS36, ENSG00000250299, ENSG00000273784, ENSG00000289475, DIAPH3, DIS3, PIBF1, AL353660.1, SSR1P2, UCHL3, ENSG00000261553,
LMO7-AS1, MYCBP2, LOC127898562, LOC780529, RBM26, RBM26-AS1, NDFIP2, NDFIP2-AS1, SPRY2, AL354811.1, DZIP1, MBNL2, RAP2A, AL442067.3, ENSG00000289594, ITGBL1, POGLUT2, BIVM-ERCC5, AL137246.2, ENSG00000227248, ENSG00000236053, ENSG00000229792, IRS2, COL4A2, COL4A1,
NAXD, NAXD-AS1, TUBGCP3, AL356740.3, F7, F10, GRTP1, DCUN1D2, SLC9D1, CCNB1IP1, PIP4P1, METTL17, AL161668.4, MIR6717, TRAJ8, TRAJ7, DAD1, MRPL52, C14orf93, PSMB5, DHRS4, DHRS4-AS1, DHRS4L1, PCK2, FITM1,
MDP1, ENSG00000260669, TINF2, ENSG00000289979, G2E3, DTD2, ENSG00000203546, SPTSSA, PPP2R3C, PRORP, ENSG00000258790, RALGAPA1, BRMS1L, AL162311.3, LINC00609, TTC6, TRAPPC6B, DORIP1, ENSG00000258633, FKBP3, ENSG00000258568, RPL36AL, MGAT2, DNAAF2, ENSG00000289531,
SAV1, ENSG00000289866, PTGER2, ENSG00000289424, GNPNAT1, GNPNAT1-DT, PSMA3, LINC00216, GPR135, SIX1, TRMT5, SLC38A6, CDC50B, WDR89, LOC105370532, SGPP1, SYNE2, GPX2, MAX, MIR4708, FUT8, ENSG00000276116, GPHN, RDH11, AL133313.1,
ENSG00000289626, COX16, MAP3K9, MAP3K9-DT, PCNX1, DPF3, ENSG00000258813, ENSG00000133961, AC005280.1, AC005225.2, MIDEAS-AS1, ALDH6A1, LIN52, AC013451.2, EIF2B2, ENSG00000259687, GPATCH2L, AC016526.4, LINC02288, SPTLC2, GTF2A1, GTF2A1-AS1, SEL1L, AL049775.3, FOXN3-AS1,
AL137230.1, LINC02321, AL135818.1, ENSG00000258446, ITPK1, LYSET, MOAP1, ENSG00000259066, UBR7, GON7, SYNE3-AS1, SYNE3, CCNK, SETD3, EVL, SLC25A47, ENSG00000258620, AL132711.1, LOC124903387, PPP2R5C, ENSG00000259088, HSP90AA1, CINP, TECPR2, EXOC3L4,
TNFAIP2, ENSG00000289917, BAG5, COA8, ENSG00000256500, MIR4710, ADSS1, AL583722.2, ZBTB42, CEP170B, BRF1, PACS2, UBE3A, RNA5SP390, AC022613.2, FAN1, AVEN, EMC7, PGBD4, NOP10, NUTM1, DPH6, DPH6-DT, LOC105370777, EIF2AK4,
ANKRD63, KNSTRN, CHST14, CCDC32, RPUSD2, VPS18, OIP5, NUSAP1, EHD4, PLA2G4E-AS1, CAPN3, ZNF106, STARD9, GOLM2, ENSG00000289277, ENSG00000259354, GALK2, COPS2, ENSG00000259467, RN7SL494P, LYSMD2, RNU6-90P, ENSG00000259712, AC023906.3, LOC107983981,
RSL24D1, RFX7, TEX9, CGNL1, AC025271.3, LIPC, RNF111, BNIP2, ENSG00000273721, VPS13C, ENSG00000259251, TLN2, RPS27L, APH1B, USP3-AS1, SNX1, TRIP4, RBPMS2, AC069368.2, SLC51B, CILP, PARP16, RNU5B-1, RAB11A, DIS3L,
DIS3L-AS1, ENSG00000259347, MAP2K5, MAP2K5-DT, GLCE, RPLP1, MIR629, TLE3, RNU6-745P, AC009269.5, UACA, THAP10, MYO9A, SENP8, BBS4, HIGD2B, NPTN, LOC124903523, CYP11A1, ENSG00000261821, SEMA7A, UBL7, UBL7-DT, MIR4513, ULK3,
COMMD4, ENSG00000260235, SCAPER, RCN2, LOC105370906, ENSG00000290666, CIB2, SKIC8, AC090607.5, PSMA4, CTSH, ENSG00000288592, ENSG00000279834, ENSG00000286488, STARD5, ZSCAN2, ENSG00000176700, ENSG00000291159, WDR73, NMB, SLC28A1, ENSG00000259375, AEN, RNU7-195P, MIR9-3HG,
TICRR, WDR93, PEX11A, MESP2, ZNF710-AS1, U7, IDH2, ENSG00000225193, TTLL13, ENSG00000261147, MAN2A2, SLCO3A1, ENSG00000272888, MCTP2, FAM169BP, ENSG00000259424, LRRC28, SPATA41, ENSG00000259579, SNRPA1, SNRPA1-DT, AL023881.1, MIR5587, MIR3176, ENSG00000261691,
METTL26, WDR90, ENSG00000228201, JMJD8, METRN, UBE2I-AS1, BAIAP3, UNKL-AS1, CLCN7, TELO2, IFT140, CRAMP1, IGFALS, HAGH, FAHD1, RPS2, ENSG00000255198, ENSG00000255513, SNORA78, ZNF598, RAB26, MLST8, PGP, ENSG00000260565, FLYWCH2,
ENSG00000289281, AC004233.1, AC004233.2, CLDN9, AC108134.3, ZNF213-AS1, ZNF213, TRAP1, ENSG00000288935, GLIS2-AS1, CORO7, AC012676.3, HMOX2, NMRAL1, DNAAF8, ANKS3, ZNF500, PPL, SEC14L5, ALG1, USP7, EMP2, NUBP1, ENSG00000289073, CIITA,
MIR548H2, LITAF, ZC3H7A, AC010654.1, AC010333.3, CPPED1, ENSG00000262801, NTAN1, MIR6506, NDE1, MIR484, CEP20, RPS15A, AC099518.6, LOC124903658, VPS35L, KNOP1, IQCK, ENSG00000263237, THUMPD1, ANKS4B, LOC105371123, ABCA15P, ENSG00000283421, AC005632.3,
RRN3P1, NDUFAB1, PALB2, DCTN5, RBBP6, ENSG00000262587, LCMT1P1, KDM8, CLN3, ENSG00000261832, SULT1A2, SULT1A1, RABEP2, ENSG00000103472, ENSG00000284671, ENSG00000291188, QPRT, PAGR1, KCTD13, ENSG00000247735, TMEM219, LOC112694756, SMG1P5, ENSG00000273724, DCTPP1,
ZNF764, ZNF689, ENSG00000289491, ENSG00000260899, TMEM265, PHKG2, RNF40, CFAP119, SETD1A, AC135048.3, STX4, ENSG00000255439, RUSF1, RUSF1-DT, AC074050.2, CLUHP3, VPS35, NETO2, ENSG00000260281, ABCC11, ENSG00000260347, N4BP1, ENSG00000289119, ZNF423, CNEP1R1,
NKD1, CYLD-AS1, LINC02168, SOD1P2, SALL1, LOC105371256, ENSG00000261047, CHD9NB, AC007491.1, LOC105371279, AC092140.1, AMFR, OGFOD1, NUDT21, AC026461.3, ENSG00000205361, ENSG00000291095, ENSG00000205360, RSPRY1, PSME3IP1, ADGRG1, DRC7, RNU6-20P, ENSG00000260927, GINS3,
AC009118.2, ENSG00000245768, GOT2, AC010542.2, CIAO2B, CES2, PHAF1, MATCAP1, PLEKHG4, ACD, EDC4, PSKH1, SLC12A4, ENSG00000261864, SLC7A6, SLC7A6OS, PRMT7, PDF, NQO1, NQO1-DT, WWP2, PDPR, AARS1, ENSG00000260537, ST3GAL2,
FCSK, COG4, SF3B3, MTSS2, VAC14, ENSG00000261348, AP1G1, HP, HPR, AC009075.1, LINC01572, RFWD3, TMPOP2, AC009139.1, NUDT7, LOC112268165, ATMIN, ENSG00000260213, MIR7854, AC099524.1, MPHOSPH6, ENSG00000261029, MBTPS1, ENSG00000260018, MEAK7
